# SF539

Organism: Homo sapiens
Source: Harmonizome dataset DepMap CRISPR Gene Dependency
Set type: cell line
Association: gene-cell line associations by sensitivity of cell line to gene knockdown
Measurement: relative cell proliferation

Genes (355):
STAT1, SLC22A5, ISG15, CPN2, GIMAP4, PAPSS1, CLEC3B, NT5E, MARCHF3, CBR4, SP110, SNX30, CDSN, NCOA5, PGAP1, C10orf120, TBC1D20, PCBD2, SULT1A2, MUC1, DEDD, OCRL, SPATA20, OR8K1, PGAP2,
C15orf40, DYRK1A, BOD1, SUPT7L, CYBA, RAB21, BLTP3A, SUPT3H, TYSND1, CARD10, DYNLT2B, C6orf15, NIPSNAP3B, PLN, HNRNPH3, PRMT3, CD160, LIN7C, P2RY1, GRIK1, MYCBPAP, WASHC4, AAAS, UFSP2, MUSK,
CUX2, UBQLN2, TGFBR1, SPAM1, ZNF638, NEK2, WASHC5, IFNA7, OSBPL10, TRIM41, WASHC3, FSBP, TBC1D5, PCDHA6, SELENOT, NEMF, FETUB, SPIN3, PDGFRA, PAQR7, RAB18, TOR1B, ARL14, AKR1C2, IFT38,
B3GALT2, LARP1, SPANXB1, JKAMP, VTI1A, E2F4, STUB1, CYB5R1, MSX1, MAMSTR, FBXO42, NAXD, OR2T29, NUDT17, SPNS1, RRAGB, C1QTNF12, PHF3, WNK3, DDX19B, OR4D10, TRIM46, HRG, PTPN1, H4C2,
ERCC6L, APOL3, ATP6V0E1, TBC1D4, ZNF112, MYL12A, TSPAN33, STAC3, TGFBR2, ARF5, ALG10, ADCK2, EFNA3, CHAMP1, OR4C11, RALBP1, TMEM158, IRF2BP1, PPP1R18, TASOR2, IFNA4, GDPD3, AUP1, CNTD1, STEEP1,
SFTPA2, CCDC97, DHX32, BIRC2, ABCD2, UCHL3, DNAJC2, PSD3, PIP5KL1, TMEM82, KIFC2, UVSSA, RUFY1, UBE2G2, COMMD5, ZNF483, TMEM200A, LIX1L, IFNA8, C18orf63, ZC3H10, SEC11A, CCDC43, ATAT1, PLSCR1,
FNDC3B, PHF13, TMPPE, EIF4E3, TMEM39A, STRADA, DDX50, BBLN, LRRC73, TAAR1, KRTCAP2, APOM, WASL, COMMD3, ANKRD35, GPR18, POGZ, CSF2, RNH1, DNAJC16, CCS, NRM, RNPEP, MYRIP, TENT5A,
SLC25A48, UPF3A, MTMR4, P2RY10, PRG4, MORF4L2, MNS1, CAB39, TBX6, LEAP2, DBF4B, CMBL, ADPRHL1, SSX7, FIMP1, IVNS1ABP, USP18, AFAP1L1, CRTAP, KRTAP5-5, TENT4B, DNAJC13, ARPC5, INO80C, MSN,
POU2F1, NFATC2IP, KREMEN2, TSSK6, TTC23, FSIP2, CHMP1A, PJA2, CLTB, ANP32E, SEC24A, NTHL1, DDR1, OGG1, ATXN7L2, C2orf15, DAW1, OSBPL9, ZIM2, CRK, PSMC3IP, GBA1, AP1M1, TLE5, CCNE2,
ELMO2, DALRD3, SLC9D1, ZNF556, MTMR6, COL16A1, DERL2, PAQR8, SLC1A1, OR8H1, RNF13, E2F3, KPNA5, COMMD4, BHLHE40, PFDN4, ACCSL, YTHDF2, SMS, ACSF2, GTF2H5, STX8, RNF123, AASDHPPT, HSPA14,
GLIPR1, PRKAR1A, TADA1, FRAT2, ADCY10, SIL1, CCDC6, TNFSF4, FGF12, OXR1, USP17L13, PIGC, CALML4, UBTD2, ALG10B, NMNAT1, RBFOX2, TMCO2, OR2T4, ABCD3, GGNBP2, CEP55, SLFN11, ARHGAP1, LRCH3,
NCF1, BORCS5, BNIPL, FEM1B, BAG6, CLCN1, PTDSS1, ELOVL4, LCN6, NTRK1, CLYBL, OR7G1, FRY, UCP2, CPSF7, LIN28A, LRRC31, FBXO7, ZNF8, GDAP2, ARMC5, ZNF28, SLC9A9, GUCD1, ATL1,
KLHL3, OSCAR, HMHB1, RSAD1, FBXO38, IRGM, PXYLP1, RIMS1, CAMP, DND1, PPP2R2A, C1orf56, KLK2, HMOX1, TIPARP, XKR8, RAB1A, CCDC93, PLS1, LRRC45, PTGR1, SLC44A4, SNX19, AOC2, ELAVL1,
GET4, ZNF417, LRRC59, RAB11FIP2, HNRNPH2, PTGES2, BORCS7, KLHL15, POT1, KRT4, TM4SF18, PSORS1C1, SMAGP, MON2, ZMYND19, KPNA4, SLC36A2, POLN, PARK7, TIPE2, GATAD2A, ZNF443, TTC3, BLM, KYAT3,
MLLT11, ADAT2, VPS4A, C17orf58, VEPH1

Link: https://depmap.org/portal/cell_line/ACH-000273
